# Constipation

Organism: Homo sapiens
Source: DisGeNET, all sources
Class: Sign or Symptom

Score 0.3 or more (7):
- THRA (thyroid hormone receptor alpha)
- OPRM1 (opioid receptor mu 1)
- GCG (glucagon)
- POMC (proopiomelanocortin)
- PON1 (paraoxonase 1)
- MED13 (mediator complex subunit 13)
- GPBAR1 (G protein-coupled bile acid receptor 1)

Score 0.1 to 0.3 (288):
CHRM3, GDNF, RET, SLC6A3, BRAF, COMT, DDC, EDNRB, FLNA, KIT, MECP2, NRTN, SNCA, TTR, PHOX2B, PACS1, LRRK2, ABL1, ACTG2, ADH1C, ALAD, ALDOB, ALPL, SLC25A4, APC,
BIRC3, AQP2, ARVCF, ASCL1, RERE, ATRX, AVPR2, BMPR1A, BRCA1, CACNA1A, CACNA1C, CACNA1S, CAMK2B, CASR, CLCNKB, COL6A1, COL7A1, COL17A1, CPOX, CREBBP, CSNK2A1, NKX2-5, CTNS, DDOST, DDX3X,
DES, DHCR7, DHPS, DYNC1H1, ATN1, ECE1, TYMP, EDN3, ELN, EP300, EXT2, BPTF, FGFR1, FOXG1, FOXE1, FLI1, FLII, MTOR, FTL, GABRA3, GABRD, GBA1, GLI2, GLUD2, GP1BB,
GRIN1, GRIN2B, MSH6, GTF2I, H3-3A, HFE, HIVEP2, HMBS, HNRNPH2, HNRNPK, IGH, IGHMBP2, KCNJ1, KRAS, KRT5, KRT14, LIMK1, LMNB1, EPCAM, MAPT, MC2R, MDH2, MEFV, MIPEP, MITF,
MLH1, MMP1, MSH2, MT-CO1, MT-CO2, MT-CO3, MT-ND1, MT-ND4, MT-ND5, MT-ND6, MT-TE, MT-TF, MT-TH, MT-TK, MT-TL1, MT-TQ, MT-TS1, MT-TS2, MT-TW, NAB2, NR4A2, OCRL, OTX2, PRKN, PCCA,
PCCB, PDGFRA, SLC26A4, PIK3CA, PMS1, PMS2, PODXL, POLG, POU1F1, PPOX, PPP3CA, MAP2K1, PRNP, PROP1, RAD51, DPF2, RFC2, RPS20, RREB1, SALL1, ATXN2, ATXN8OS, SCN9A, SCN10A, SCNN1A,
SCNN1B, SCNN1G, SDHA, SDHB, SDHC, SIX3, SKI, SLC5A5, SLC6A8, SLC12A1, SLC12A3, SMPD1, SOX2, SOX3, SOX4, SOX10, STAR, STAT6, CDKL5, TAF1, TBX1, TBCD, TBP, TCF4, TCF20,
TG, TGFBR2, TH, THRB, NKX2-1, TNFRSF1A, TPO, TRH, TRHR, TSHB, TSHR, HIRA, UBE3A, UCHL1, UFD1, SLC35A2, CLIP2, WFS1, PCGF2, PAX8, USP7, LHX3, PPM1D, KCNAB2, ELP1,
CDK13, HESX1, BCL10, BAZ1B, TRIP12, NRXN1, PEX16, GTF2IRD1, SNCAIP, SEC24C, TMEM94, DNAJC6, LRIG2, ARNT2, MED12, CD96, SEMA3C, DEAF1, TXNRD2, RAI1, SRCAP, MALT1, TLK2, POLG2, SCN11A,
PARK7, FAN1, KDM1A, IQSEC2, SPART, POGZ, RHOBTB2, CAMTA1, SIK3, MLYCD, NNT, TBL2, MLH3, FOXP1, COQ2, HTRA2, RRM2B, DUOX2, MLXIPL, CHCHD2, WAC, DACT1, UFC1, MAGEL2, P4HTM,
VPS13C, PHIP, MBD5, VPS11, KMT2E, MRAP, TWNK, GJC2, CHD8, ZSWIM6, HPSE2, PRDM16, IRF2BPL, SEMA4A, PINK1, MRPS34, CDC73, EFL1, WDR26, VANGL1, LHX4, UBE3B, CHST14, PROKR2, IRAK1BP1,
VPS13B, ARID2, JMJD1C, SEMA3D, EBF3, NALCN, KANSL1, CAVIN1, UNC80, IYD, DUOXA2, CISD2, KCNJ18

Score below 0.1, mostly text-mined (129):
TAC1, VIP, AQP3, MLN, CFTR, FAAH, GAST, GUCY2C, SLC6A4, SST, ACHE, AQP9, BDNF, TSPO, CHGA, ACE, SLC26A3, IL6, NTS, PYY, STC1, TPH1, FGF19, NPS, ADRA2C,
ALB, ALPP, AMBP, AQP4, ATHS, ATP12A, ATP4A, AVP, BCL2, BMP2, CAT, CDC42, CHAT, CHD4, CLCN2, CSF2, F2RL1, FABP4, FLNA, FN1, FOS, FYN, GABPA, GAD1, GHSR,
GNB3, GP1BA, FFAR2, GPT, HTR4, HTR7, IGSF1, IL1B, IL10, IL17A, LAMC2, SMAD4, MANBA, MPO, MYLK, NFE2L2, NGF, NID1, NOS3, NPY, NPR3, NTF3, NTSR1, OPRD1, PAEP,
PAFAH1B1, SERPINA5, PGR, PTEN, RARB, CXCL11, SDC1, SI, SLPI, SMARCB1, TNXA, TNXB, TRPV1, YWHAE, PDE5A, MGAM, CLDN1, TNFSF15, AKR1A1, CCL27, BTG3, CD160, COG2, NCOA6, SYNM,
SF3B1, PART1, ATRNL1, B3GAT1, PDLIM3, REM1, NXPH1, IL22, NEUROG3, CRBN, UGT1A9, TET2, NAT10, PACC1, RETN, LGALS14, IBD7, TP53INP2, GER, ASRGL1, ARMC9, MYLK2, CREB3L1, MYLK3, MTFMT,
OR2AG1, ASXL1, CHSY3, MIR29A

UMLS: C0009806
